# Flared metaphysis

Organism: Homo sapiens
Source: Human Phenotype Ontology gene annotations

The presence of a splayed (i.e.,flared) metaphyseal segment of one or more long bones.

Genes with this phenotype in their diseases (51):
- ALG9 (ALG9 alpha-1,2-mannosyltransferase): ALG9-CDG (ORPHA:79328, occasional)
- ANKH (ANKH inorganic pyrophosphate transport regulator): craniometaphyseal dysplasia, autosomal dominant (OMIM:123000, 5/5)
- AXIN1 (axin 1): craniometadiaphyseal osteosclerosis with hip dysplasia (OMIM:620558, 3/3)
- B3GALT6 (beta-1,3-galactosyltransferase 6): spondyloepimetaphyseal dysplasia with joint laxity, type 1, with or without fractures (OMIM:271640, 7/7); Ehlers-Danlos syndrome, spondylodysplastic type, 2 (OMIM:615349, 3/4)
- B3GAT3 (beta-1,3-glucuronyltransferase 3): Larsen-like syndrome, B3GAT3 type (OMIM:245600, 3/5)
- B4GALT7 (beta-1,4-galactosyltransferase 7): Ehlers-Danlos syndrome, spondylodysplastic type, 1 (OMIM:130070, 4/8)
- CCN2 (cellular communication network factor 2): kyphomelic dysplasia (OMIM:211350)
- CHST3 (carbohydrate sulfotransferase 3): Larsen-like syndrome, B3GAT3 type (OMIM:245600, 3/5)
- COG4 (component of oligomeric golgi complex 4): microcephalic osteodysplastic dysplasia, Saul-Wilson type (OMIM:618150, 13/13)
- COL10A1 (collagen type X alpha 1 chain): Metaphyseal chondrodysplasia, Schmid type (ORPHA:174, frequent)
- COL11A2 (collagen type XI alpha 2 chain): otospondylomegaepiphyseal dysplasia, autosomal recessive (OMIM:215150)
- COL2A1 (collagen type II alpha 1 chain): Spondyloepimetaphyseal dysplasia congenita, Strudwick type (ORPHA:93346, very frequent); Kniest dysplasia (OMIM:156550)
- COMP (cartilage oligomeric matrix protein): Pseudoachondroplasia (ORPHA:750, occasional)
- CYP3A4 (cytochrome P450 family 3 subfamily A member 4): vitamin D-dependent rickets, type 3 (OMIM:619073, 2/2)
- DDR2 (discoidin domain receptor tyrosine kinase 2): spondyloepimetaphyseal dysplasia-short limb-abnormal calcification syndrome (OMIM:271665)
- DDRGK1 (DDRGK domain containing 1): spondyloepimetaphyseal dysplasia, Shohat type (OMIM:602557); Spondyloepimetaphyseal dysplasia, Shohat type (ORPHA:93352, frequent)
- DNA2 (DNA replication helicase/nuclease 2): Rothmund-Thomson syndrome type 4 (OMIM:620819, 3/3)
- EED (embryonic ectoderm development): Cohen-Gibson syndrome (OMIM:617561, 1/1)
- ERCC1 (ERCC excision repair 1, endonuclease non-catalytic subunit): cerebrooculofacioskeletal syndrome 4 (OMIM:610758, 1/1)
- FAM111A (FAM111 trypsin like peptidase A): osteocraniostenosis (OMIM:602361)
- FGFR3 (fibroblast growth factor receptor 3): thanatophoric dysplasia type 2 (OMIM:187601); thanatophoric dysplasia type 1 (OMIM:187600); hypochondroplasia (OMIM:146000); 1 more
- FIG4 (FIG4 phosphoinositide 5-phosphatase): Yunis-Varon syndrome (ORPHA:3472, occasional)
- FLNA (filamin A): Melnick-Needles syndrome (OMIM:309350)
- GJA1 (gap junction protein alpha 1): craniometaphyseal dysplasia, autosomal recessive (OMIM:218400)
- GSC (goosecoid homeobox): short stature-auditory canal atresia-mandibular hypoplasia-skeletal anomalies syndrome (OMIM:602471, 3/4)
- IARS2 (isoleucyl-tRNA synthetase 2, mitochondrial): cataract-growth hormone deficiency-sensory neuropathy-sensorineural hearing loss-skeletal dysplasia syndrome (OMIM:616007, 1/1)
- KIF22 (kinesin family member 22): spondyloepimetaphyseal dysplasia with multiple dislocations (OMIM:603546)
- LBR (lamin B receptor): Greenberg dysplasia (OMIM:215140, 11/12); regressive spondylometaphyseal dysplasia (OMIM:618019, 3/3)
- LIFR (LIF receptor subunit alpha): Stüve-Wiedemann syndrome 1 (OMIM:601559)
- MAP3K7 (mitogen-activated protein kinase kinase kinase 7): frontometaphyseal dysplasia 2 (OMIM:617137, 13/14)
- MMP13 (matrix metallopeptidase 13): spondyloepimetaphyseal dysplasia, Missouri type (OMIM:602111); Spondyloepimetaphyseal dysplasia, Missouri type (ORPHA:93356, frequent)
- NANS (N-acetylneuraminate synthase): spondyloepimetaphyseal dysplasia, Genevieve type (OMIM:610442)
- NEK1 (NIMA related kinase 1): orofaciodigital syndrome II (OMIM:252100, frequent)
- NPR2 (natriuretic peptide receptor 2): acromesomelic dysplasia 1, Maroteaux type (OMIM:602875)
- OSTM1 (osteoclastogenesis associated transmembrane protein 1): autosomal recessive osteopetrosis 5 (OMIM:259720)
- PCNT (pericentrin): microcephalic osteodysplastic primordial dwarfism type II (OMIM:210720)
- PCYT1A (phosphate cytidylyltransferase 1A, choline): Spondylometaphyseal dysplasia-cone-rod dystrophy syndrome (ORPHA:85167, very frequent); spondylometaphyseal dysplasia-cone-rod dystrophy syndrome (OMIM:608940, 4/4)
- PEX7 (peroxisomal biogenesis factor 7): rhizomelic chondrodysplasia punctata type 1 (OMIM:215100)
- PRKG2 (protein kinase cGMP-dependent 2): acromesomelic dysplasia 4 (OMIM:619636, 1/2)
- PTDSS1 (phosphatidylserine synthase 1): Lenz-Majewski hyperostotic dwarfism (OMIM:151050)
- PTH1R (parathyroid hormone 1 receptor): chondrodysplasia Blomstrand type (OMIM:215045); Blomstrand lethal chondrodysplasia (ORPHA:50945, very frequent)
- RMRP (RNA component of mitochondrial RNA processing endoribonuclease): anauxetic dysplasia 1 (OMIM:607095, 1/1)
- RUNX2 (RUNX family transcription factor 2): metaphyseal dysplasia-maxillary hypoplasia-brachydacty syndrome (OMIM:156510)
- SH3PXD2B (SH3 and PX domains 2B): Frank-Ter Haar syndrome (OMIM:249420)
- SLC39A13 (solute carrier family 39 member 13): Ehlers-Danlos syndrome, spondylodysplastic type, 3 (OMIM:612350, 4/6)
- TAPT1 (transmembrane anterior posterior transformation 1): complex lethal osteochondrodysplasia (OMIM:616897)
- TCIRG1 (T cell immune regulator 1, ATPase H+ transporting V0 subunit a3): autosomal recessive osteopetrosis 1 (OMIM:259700)
- TONSL (tonsoku like, DNA repair protein): SPONASTRIME dysplasia (ORPHA:93357, occasional)
- TRPV4 (transient receptor potential cation channel subfamily V member 4): spondylometaphyseal dysplasia, Kozlowski type (OMIM:184252); metatropic dysplasia (OMIM:156530, 22/22)
- VAC14 (VAC14 component of PIKFYVE complex): Yunis-Varon syndrome (ORPHA:3472, occasional)
- XYLT1 (xylosyltransferase 1): XYLT1-CDG (ORPHA:370930, frequent)

Further genes annotated to more specific terms (2):
- EZH2 (enhancer of zeste 2 polycomb repressive complex 2 subunit)
- POLR1A (RNA polymerase I subunit A)

Identifier: HP:0003015
Synonyms: Flared wide portion of long bone; Flared, widened metaphyses; marked metaphyseal flaring of long bones; Metaphyseal flaring; Metaphyseal flaring of long bones; Metaphyseal splaying
Parent terms: is a Metaphyseal widening
Child terms with annotated genes: Flared upper limb metaphysis (2); Flared lower limb metaphysis (6)
